Organism: Homo sapiens
Source: ChEA3 tissue library, breast
Content: genes co-expressed with the factor in samples of this tissue

Co-expressed genes (300):
HOXC5, HOXC11, MTCO1P55, HOXC6, CFAP276, RP11-434D2.9, DRC9, RP11-480G7.2, ITGB1BP2, RP5-1065J22.4, HOXC10, ZNF79, MPI, GPR151, RP11-777B9.1, RP11-751K21.1, BRAT1, CREB3L4, LAPTM4BP2, CFAP141, CCDC17, HOXD11, CICP16, MAP3K12, CTB-180A7.8,
RPL15P4, NDUFS7, RP11-834C11.12, MTATP6P15, FAM217A, FAM219B, KDELR3, RP1-313L4.4, TMOD4, SLC10A5, OR4A14P, NDUFB10, HOXC8, RUSC1, RP11-407P2.1, SLC19A2, UQCC6, LEAP2, MSH4, SPDEF, RP11-287D1.3, HOXB5, WDR38, SAXO1, ZC3H10,
ZIC5, ANO5, LNP1, GLT8D1, SFXN2, RBBP7, KRABD2, ARFIP2, NKX2-2, CCDC121, EIF5P2, ZNF629, HUS1B, RP11-203L2.3, FRG1FP, RTL10, RAB26, RP5-1099C19.2, RPL21P18, RELL2, SNX32, NIT1, PRCC, IPO9, PHKA1P1,
AC006014.8, MPC2, POLG2, WFIKKN1, TRIM52, OGFOD1P1, LENEP, EN2, RP11-797H7.1, SLFNL1, AL365181.1, TRIM41, RPSAP3, PIGM, KLB, CIBAR1P1, METTL23, FOXG1, COX20, FAM86KP, HOXB6, HOXD13, RP11-288C17.1, BRINP3, RP11-1079K10.1,
ABCA11P, PKIB, CSRNP2, ANAPC7, RHOXF1P3, CCDC181, TFAP2A, PRSS12, DNALI1, PPP2R2C, CHRNB2, IL17RB, BTBD18, SEMA4G, PGAP2, DNAAF8, IL40, HOXC13, TAS2R3, USP21, HEY1, ZNF98, CPSF4L, OR6L2P, TRIM11,
MTX1, DYNLT2, AC011043.2, AC011841.1, CANT1, C6orf52, SYNGR2, NDUFB9P1, UBL3, TRIM3, HOXB4, METTL25B, LRRC46, KLHDC9, PPOX, CTD-2124B8.2, DCAF6, CTD-3105H18.16, UBL5P4, ZNF446, SDHC, SPRYD4, RNF32, AC004980.7, STRA13,
SYBU, RPS2P5, MSTO1, EIF4ENIF1, CLK2, ACP4, SNAPIN, HNRNPDL, MTERF2, WBP1, RHBDD3, MRM1, DIPK1A, VPS26B, NAXE, PYCR1, ZCCHC18, TLE4, RP11-345F18.1, GSTM3P1, YBX2, PROSER1, HNRNPH1P1, SEMA3F, HOXB3,
EFNA3, CCDC138, SCAMP3, KRT8P29, IRS4, AGGF1P2, SMLR1, HMG20B, RP11-676B18.2, STXBP5L, RP11-681L4.2, TSPAN13, MTND5P11, HOXB8, UGT3A2, TRNAU1AP, CKMT1B, ETNK2, UBE2QL1, COASY, GEMIN8, AIFM3, RP11-410L14.1, G6PC3, PSMC3IP,
SOX12, GGPS1, POLR2H, GDF11, PTMS, PRR13, RHOB, DLX2, HOMEZ, NPTXR, RPEP3, POM121C, RPL23AP65, SLC35A2, CTB-60B18.10, MRPS33, PRKAG1, RAB24, AC005363.9, HNRNPA1P16, VCPKMT, RPP14, CKMT1A, IL5, RP11-296A16.1,
LTAP1, TRAM1L1, CCNO, ZNF385A, SLC39A11, KCNK6, HIF1AN, CIMIP4, GUCD1, SMUG1, FKBP10, C22orf15, TMEM141, GGCX, SPSB2, XX-FW81066F1.2, GPS2, CHTOP, ADCY6, MARCHF9, CSPG5, MEGF11, ZNF830, GPR179, WNT8B,
ODAD3, FKBP4, KREMEN2, ERGIC1, FRMD7, C22orf46P, RIBC1, RBM20, IGLVI-38, P3H4, OXLD1, ZNF503, MTARC2, SP9, SURF1, DCAF8, HMBS, TM2D3, CRYGD, B4GALT3, TMEM268, CA12, FAHD1, WDR26, METTL21C,
ASIC1, PRPF39, SPATS2, CASTOR1, POU4F1, SLC25A39, NHERF2, PYGO2, VSTM5, COX6CP18, SLC25A15P2, KAZALD1, NACA, TSPEAR, ANKRD54, SMG7, RARA, SELENOM, RP6-24A23.6, PFN1P8, PRAME, RGL2, ZNF326, PPFIA3, INO80B-WBP1

Transcription factor: HOXC4 (homeobox C4)
